Organism: Canis lupus familiaris
Source: Gene Ontology annotations
Aspect: molecular function
Evidence codes: IBA biological aspect of ancestor; IEA electronic annotation

Genes annotated directly (3):
- HBB: enables, IBA; IEA
- LOC485255: enables, IBA; IEA
- LOC609402: enables, IBA; IEA

GO term: hemoglobin alpha binding
Binding to a hemoglobin alpha chain.
Identifier: GO:0031721
Parent terms: is a hemoglobin binding
